microRNA set: RABL2B
Species: Homo sapiens
Database: miEAA, miRTarBase mature

microRNAs (27):
- hsa-let-7a-5p
- hsa-let-7b-5p
- hsa-let-7c-5p
- hsa-let-7d-5p
- hsa-let-7e-5p
- hsa-let-7f-5p
- hsa-let-7g-5p
- hsa-let-7i-5p
- hsa-miR-1-3p
- hsa-miR-1286
- hsa-miR-136-5p
- hsa-miR-3927-3p
- hsa-miR-4458
- hsa-miR-4500
- hsa-miR-4650-3p
- hsa-miR-4722-5p
- hsa-miR-515-5p
- hsa-miR-5197-3p
- hsa-miR-519e-5p
- hsa-miR-629-3p
- hsa-miR-6511b-5p
- hsa-miR-6758-5p
- hsa-miR-6811-5p
- hsa-miR-6831-5p
- hsa-miR-6856-5p
- hsa-miR-873-5p
- hsa-miR-98-5p
